SOX17 (SRY-box transcription factor 17)
Homo sapiens, DoRothEA, low-confidence levels D and E

Confidence scale: A (highest, curated) to E (lowest, predicted from motifs or co-expression)

Confidence E, negative mode of regulation (5):
CSNK1A1 FN1 MACC1 NFAT5 SERBP1

Confidence E, positive mode of regulation (1066):
A2M, AAMDC, ABCA4, ABCC11, ABCF2, ABHD17A, ABI3, ACKR1, ACOT11, ACOT8, ACOT9, ACRV1, ACSL3, ACTBL2, ADAM19, ADAM28, ADAMTS1, ADAMTS13, ADAMTS4, ADAMTS7, ADAMTS9, ADCY4, ADGRF3, ADGRF5, ADGRG1,
ADGRL2, ADGRL4, ADNP, ADORA2A, ADORA3, ADPGK, ADRA2C, AFAP1L1, AGGF1, AGTR1, AGXT2, AHNAK2, AIF1L, AKAP12, AKR1C3, ALDH1A2, ALDH3A1, ALG5, ALX1, AMBRA1, AMOT, AMOTL2, ANAPC4, ANKFN1, ANKRD24,
ANKRD28, ANKRD53, ANO2, AP2B1, APOL3, APOLD1, AQP1, ARAF, ARHGAP23, ARHGAP27, ARHGAP31, ARHGAP9, ARHGEF15, ARHGEF16, ARHGEF39, ARHGEF40, ARHGEF7, ARID5A, ARMC3, ASXL1, ATAD1, ATF7IP, ATG2B, ATP11C, ATP13A5,
ATRIP, ATXN7L3, AUP1, AVPR1A, AVPR2, AXIN1, AXIN2, B3GAT3, B3GNT5, B4GALT2, BAMBI, BAZ2B, BCL2L1, BDKRB2, BEND3, BEX4, BHLHE40, BICDL2, BMI1, BNC2, BOLA2B, BRIP1, BTAF1, BTBD3, BTBD8,
BTK, BTN3A1, BUB3, BZW2, C10orf67, C11orf96, C17orf107, C1orf226, C1orf52, C1QTNF1, C2CD4B, C6orf58, C7orf57, CA6, CAB39L, CABLES1, CADM3, CARD10, CARD6, CARHSP1, CASKIN2, CBX2, CCDC124, CCDC146, CCDC85B,
CCDC88B, CCL24, CCM2L, CCR1, CCRL2, CCT8L2, CD34, CD58, CD79B, CD93, CDC45, CDH5, CDK14, CDKAL1, CEBPD, CENPO, CEP112, CEP164, CEP170, CFAP61, CH25H, CHD3, CHD5, CHERP, CHIT1,
CHRDL1, CHST2, CHST5, CIMIP1, CLCN5, CLDN5, CLEC14A, CLEC1A, CLEC4D, CLEC4G, CLEC5A, CLK3, CLN5, CLPB, CLPTM1L, CMPK1, CNGA1, CNMD, CNN3, CNRIP1, CNTN5, COL10A1, COL12A1, COL18A1, COL1A2,
COL25A1, COMMD5, COPS7B, COQ2, COX4I2, CPB2, CPED1, CPLANE1, CPLX1, CPT1C, CRACDL, CRIP2, CRMP1, CRNKL1, CRYBB1, CSF1R, CSF2RA, CSMD2, CST9L, CTF1, CTNNBL1, CTSV, CUBN, CUL2, CX3CL1,
CXCL12, CYB5R3, CYGB, CYP4F2, CYP4F3, CYYR1, DCUN1D4, DDHD1, DDX3X, DDX55, DENR, DHH, DHX33, DHX36, DIPK1A, DIPK2B, DLC1, DLL1, DLL4, DLX1, DNAH9, DNAJC12, DNAJC28, DNAJC5G, DNASE1L3,
DNMT1, DOCK5, DOK7, DONSON, DOP1B, DPP10, DRAM1, DRC1, DTX1, DUSP10, DUSP5, DUSP6, EAF1, EBF3, EBNA1BP2, ECSCR, EEIG1, EFHC2, EFNB2, EGFL7, EGFL8, EGFLAM, EIF4G3, ELFN1, ELMO1,
EMCN, EML5, ENG, ENOPH1, ENPEP, EPAS1, EPB41, EPB41L4A, EPC2, EPN3, EPS8, ERC2, ERCC6, ERG, ERVW-1, ESAM, ESPNL, ESR2, ETS2, ETV1, EVA1C, EVC, EVL, EXOC3L2, EXOC5,
EXOSC8, F2RL3, F8, FABP4, FAH, FAIM2, FAM107A, FAM107B, FAM110D, FAM124B, FAM162B, FAM3C, FANCE, FBL, FBXL5, FBXL7, FBXO38, FCAR, FCN3, FCRL2, FEN1, FES, FGB, FGD5, FIBIN,
FIGNL1, FILIP1, FIRRM, FKBP10, FLNB, FLT1, FLT4, FMNL1, FOXC1, FOXF1, FOXI1, FOXP1, FRG2, FRG2B, FRG2C, FRMD1, FRMD3, FSBP, FYRD1, GADD45B, GALC, GALNT18, GALNTL5, GARNL3, GAS7,
GATA2, GATA6, GBA1, GBA2, GBP7, GCSAML, GDPD4, GFPT2, GGT5, GINS2, GJA4, GJA5, GJA8, GJC2, GJC3, GLIS2, GLRA2, GLS, GLYCTK, GM2A, GNB3, GNB4, GNG11, GNS, GOLGA2,
GPR162, GPR22, GPR4, GPRIN2, GPSM1, GPX5, GRAMD2A, GRIP2, GRWD1, GSAP, GSS, GSTCD, GUCY1A2, GYPC, GZMA, H2AC1, H2AC7, H2BC1, H3C6, H6PD, HAPLN2, HAPLN3, HBEGF, HDAC11, HDAC7,
HECTD1, HECTD4, HES4, HEY1, HFM1, HIPK3, HLA-F, HLX, HMGB1, HMGCR, HMHB1, HMOX2, HNF4A, HNRNPCL3, HOMER3, HPCAL1, HRNR, HSP90AB1, HTR3D, HTRA2, HTRA4, HYAL2, HYI, ICAM1, ICAM2,
IDH3G, IFI27, IFI44L, IFITM1, IGDCC3, IGF2, IGFBP4, IGFBP7, IGSF5, IKZF1, IL18RAP, IL25, IL33, IL3RA, IL6, IMP3, INHBB, INPP5D, INSL5, INSM1, IRF4, ISYNA1, ITPRID1, ITPRIP, JAG2,
JAGN1, JAK3, JAKMIP1, JAM2, KANK3, KCNIP2, KCNJ1, KCNJ4, KCNN2, KCNQ3, KCNT2, KCTD1, KIAA0753, KIAA1586, KIF17, KIF1A, KIF20B, KIF23, KIF2C, KIF7, KLF2, KLF4, KLHL15, KLHL3, KLK9,
KMT2B, KMT2E, KRABD4, KRT1, KRT31, KRT34, KRT6C, KRT83, KRT84, KRTAP10-9, KRTAP27-1, KRTAP6-1, LCN6, LDB2, LHFPL6, LHX6, LIAT1, LIMCH1, LIMD1, LIMS2, LINGO1, LIPF, LIPH, LMNA, LMO4,
LMX1A, LONRF3, LOX, LOXHD1, LPAR2, LPCAT4, LPP, LRP1, LRRC32, LRRC34, LRRC52, LRRN4, LTA, LUC7L2, LUZP1, LY6G6C, LYL1, LYPD6, MACROH2A1, MAFF, MAGEA11, MAML1, MAMLD1, MAP1B, MAP2K1,
MAP3K11, MAP4K4, MAPK11, MAPK8IP1, MAPKBP1, MAPRE3, MARCHF7, MATN3, MBP, MCAM, MCF2L, MCTP1, MCTS1, MEI1, MEOX1, METTL4, MGAM2, MID2, MIOS, MLH1, MLLT1, MMP13, MMRN2, MN1, MOGAT1,
MPP7, MPZL2, MRC1, MRGPRD, MRO, MRPL39, MRPS2, MRTFB, MSX1, MT1A, MT4, MTDH, MTUS2, MVD, MVP, MYCBP2, MYCT1, MYH7B, MYH9, MYO15A, MYO1C, MYO5A, MYO9B, MYOM3, MYT1L,
NAA11, NAALADL2, NADK, NBPF11, NCALD, NCK2, NCOR1, NDRG2, NEDD9, NES, NEURL4, NEUROG3, NEXMIF, NFASC, NFATC1, NFATC2IP, NFKBIB, NGF, NGRN, NID1, NLRC5, NLRP14, NMNAT2, NMT2, NOS3,
NOSTRIN, NOTCH4, NOVA2, NOX1, NPDC1, NPSR1, NR1H4, NR2E1, NR4A1, NR4A3, NR5A2, NRARP, NRBP2, NREP, NRIP1, NRN1, NSMCE4A, NT5C1B-RDH14, NTPCR, NUCB2, NUDT18, NUP43, NUP93, NXNL2, OC90,
OLFM1, OLFML3, OPALIN, OR13G1, OR2C1, OR2C3, OR2F1, OR2F2, OR4M1, OR4M2, OR4X2, OR5A2, OR5B2, OR5B3, OR6Q1, OR6S1, OR7A17, OSBP, OSBPL5, OSBPL6, OTUD7B, P2RY8, PADI1, PAG1, PALLD,
PALM, PALM2AKAP2, PAPOLG, PARD6G, PARP10, PAXBP1, PC, PCCA, PCDH12, PCDHA6, PCDHA7, PCDHGA4, PCNX2, PCNX3, PCSK7, PDCD1LG2, PDE11A, PDE4A, PDE4C, PDE4D, PDE4DIP, PDGFB, PDHA1, PDYN, PDZD2,
PDZRN3, PEBP4, PECAM1, PELI1, PER1, PGLYRP2, PHC1, PHYHIP, PHYHIPL, PIERCE1, PIGQ, PIK3R3, PINLYP, PISD, PITPNM2, PITPNM3, PKD1L3, PKDCC, PKIA, PKIG, PKN3, PKP4, PLAAT4, PLAT, PLBD2,
PLCH1, PLD2, PLEKHA6, PLEKHB2, PLEKHG1, PLEKHG3, PLEKHH1, PLPPR1, PLS3, PLVAP, PMCH, PMEPA1, PMP22, POMGNT1, POSTN, POU5F1, PPARA, PPM1F, PPP1R15A, PPP1R16B, PPP1R18, PPP2R5E, PPP3CA, PRAG1, PRAMEF12,
PRB1, PRB2, PRB4, PREX2, PRG2, PRKAB1, PRKCZ, PROKR2, PRR29, PRR4, PRSS23, PRSS37, PRSS58, PRUNE2, PRXL2C, PSG1, PSG11, PSG2, PSG3, PSG4, PSG5, PSG6, PSG7, PSG8, PSG9,
PSMG4, PTGES2, PTK2, PTK2B, PTOV1, PTP4A1, PTP4A2, PTPDC1, PTPN4, PTPRA, PTPRB, PTPRN, PTPRR, PTPRS, PTPRZ1, PTRHD1, PXN, QSER1, QTGAL, RAB11B, RAB6B, RAB9B, RABAC1, RAD50, RAG2,
RALGAPA2, RALGDS, RAMP2, RAMP3, RANBP1, RANBP17, RANBP3, RAPGEF3, RAPGEF5, RAPGEFL1, RASA4, RASD1, RASGRF2, RASIP1, RASSF1, RASSF5, RBMS2, RBP7, RBPMS, REG3A, REM1, RGCC, RGS12, RGS20, RGS22,
RGS8, RHOB, RHOD, RHOJ, RIPOR2, RNASE6, RNF111, RNF122, ROBO4, RPGRIP1, RPS7, RSF1, RTEL1, RTN1, RTTN, RUFY4, RUNDC3B, RYR1, S1PR1, SAMD9, SASH1, SCARB1, SCARF1, SCARF2, SCD,
SDHD, SEC13, SEC24B, SEC24D, SEC31B, SEL1L2, SELE, SEMA3D, SEMA3G, SEMA5B, SEMA6B, SEMA6D, SENP3, SEPTIN4, SEPTIN9, SERF1B, SERF2, SERPINA1, SERPINB6, SETD5, SETDB2, SGCA, SGK2, SGPL1, SH2B1,
SH2B2, SH2D3C, SH2D7, SH3BP1, SHANK2, SHANK3, SHE, SHISA3, SHROOM1, SHROOM4, SIDT1, SIRT1, SIRT3, SIRT6, SLC10A6, SLC12A4, SLC12A5, SLC12A8, SLC14A2, SLC17A3, SLC17A7, SLC17A8, SLC22A10, SLC22A5, SLC25A5,
SLC26A4, SLC26A8, SLC2A3, SLC30A3, SLC35G2, SLC39A14, SLC39A5, SLC6A9, SLC7A7, SLC9C1, SLCO4A1, SLCO5A1, SLX9, SMARCB1, SMARCD1, SMIM10L2A, SMU1, SMYD3, SNAI1, SNRK, SNRNP48, SNRNP70, SNRPF, SNTG2, SNUPN,
SNX10, SOCS1, SOCS2, SOHLH2, SORBS2, SORT1, SOSTDC1, SOX18, SOX7, SP110, SP3, SP6, SPAAR, SPACA3, SPANXN5, SPARCL1, SPATA12, SPECC1, SPHK1, SPHK2, SPIDR, SPINDOC, SPMAP2L, SPNS2, SPRY1,
SRGN, SRPX, SRXN1, SSH1, SSTR1, ST20, ST6GALNAC3, STAG3, STARD8, STAT4, STAU2, STC1, STEAP4, STIMATE-MUSTN1, STK38L, STMN1, STOM, STRC, STX11, STXBP1, SUCLA2, SUFU, SULF2, SVIL, SYAP1,
SYF2, SYNJ2, SYNPO2L, SYT6, TAAR2, TAF13, TAL1, TAMALIN, TANC1, TATDN3, TBC1D22B, TBCA, TBX2, TBXT, TCF12, TCF15, TCF4, TCIM, TCP10L2, TCP10L3, TDG, TDRD10, TEK, TENM3, TESC,
TEX36, TFDP2, TG, TGIF1, TGIF2LX, TGIF2LY, THBD, THOP1, THSD7A, TIE1, TIMM8B, TINAGL1, TM4SF1, TM6SF1, TMC5, TMCC2, TMEM185A, TMEM231, TMEM255B, TMEM268, TMEM273, TMEM39B, TMEM88, TMEM92, TMEM94,
TMSB4X, TNFAIP1, TNFAIP3, TNFRSF10A, TNFRSF1B, TNK2, TNP2, TNPO2, TOMM20L, TOR4A, TOX, TP53I11, TRAF3IP2, TRAK1, TRAPPC5, TRIB1, TRIM2, TRMT2A, TRMT44, TSPAN31, TSPAN7, TTC17, TTC38, TTLL4, TTLL5,
TUBB, TUFM, TUT4, TXLNB, UBAP2, UBR2, UFD1, UGP2, UNC119B, USHBP1, USP6NL, UTRN, VCP, VEGFC, VEZT, VIL1, VPS54, VWA1, VWA3B, VWF, WDFY1, WIZ, WNK3, WNT6, WSB2,
WSCD1, WSCD2, YTHDF2, YY1, ZBTB46, ZBTB7C, ZC3H7A, ZCCHC8, ZCCHC9, ZDHHC21, ZFP36, ZKSCAN7, ZMYM4, ZMYM5, ZNF114, ZNF117, ZNF18, ZNF195, ZNF214, ZNF264, ZNF268, ZNF275, ZNF287, ZNF385D, ZNF396,
ZNF45, ZNF451, ZNF493, ZNF506, ZNF532, ZNF587, ZNF587B, ZNF619, ZNF639, ZNF684, ZNF800, ZNF814, ZNF835, ZNG1E, ZSCAN26, ZSCAN9
